# Asphyxiating thoracic dystrophy

Organism: Homo sapiens
Source: Enrichr library Jensen DISEASES
Set type: genes associated with a disease
Resource: http://diseases.jensenlab.org/

Genes (31):
ARL13B, C2CD3, CC2D2A, CEP120, CEP164, CFAP410, CSPP1, DXO, DYNC2H1, DYNC2I1, DYNC2I2, DYNLL1, DYNLT2B, EVC, FOXM1, GLI2, IFT140, IFT80, IFT81, INVS, KIAA0586, KIF3B, NEK1, NPHP1, POC1B,
SLC26A2, TRIM59, TTC21B, TTC8, WDR19, WDR35
